HP_METACARPAL_SYNOSTOSIS
Homo sapiens, MSigDB 2026.2.Hs, Human Phenotype Ontology

Metacarpal synostosis. Fusion involving two or more metacarpal bones (A synostosis of the first metacarpal and the proximal phalanx of the thumb can also be observed, note that the first metacarpal bone corresponds to a proximal phalanx). [https://orcid.org/0000-0002-0736-9199]

Exact source: HP:0009701

Members (16):
BHLHA9, EIF4A3, FGF16, FGF9, FGFR3, GDF5, HOXD13, LRP4, NOG, NONO, POR, PQBP1, SMOC1, TCF12, TWIST1, ZIC1
